Organism: Xenopus laevis
Source: Gene Ontology annotations
Aspect: biological process
Evidence codes: IEA electronic annotation; ISS sequence or structural similarity

Genes annotated directly (4):
- lyrm2.S (LYR motif containing 2 S homeolog): acts upstream of or within, ISS
- ecsit.S (ECSIT signalling integrator S homeolog): acts upstream of or within, ISS (has input respiratory chain complex I)
- ndufaf7.S (NADH:ubiquinone oxidoreductase complex assembly factor 7 S homeolog): acts upstream of or within, ISS; IEA
- foxred1.L (FAD-dependent oxidoreductase domain containing 1 L homeolog): acts upstream of or within, ISS

Genes annotated directly: acts upstream of or within, IEA (5):
ndufaf3.L, ndufaf4.L, ndufaf5.L, nubpl.L, timmdc1.L

GO term: mitochondrial respiratory chain complex I assembly
The aggregation, arrangement and bonding together of a set of components to form mitochondrial respiratory chain complex I.
Identifier: GO:0032981
Synonyms: mitochondrial complex I assembly; mitochondrial NADH dehydrogenase complex (ubiquinone) assembly
Parent terms: is a NADH dehydrogenase complex assembly; is a mitochondrial respiratory chain complex assembly
